# ESC/E(Z) complex

Organism: Macaca mulatta
Source: Gene Ontology annotations
Aspect: cellular component
Evidence codes: IBA biological aspect of ancestor; IEA electronic annotation

A multimeric protein complex that can methylate lysine-27 and lysine-9 residues of histone H3. In Drosophila the core subunits of the complex include ESC, E(Z), CAF1 (NURF-55) and SU(Z)12. In mammals the core subunits of the complex include EED, EZH2, SUZ12 and RBBP4.

Genes annotated directly (8):
- AEBP2 (AE binding protein 2): part of, IEA; IBA
- EED (embryonic ectoderm development): part of, IEA; IBA
- EZH1 (enhancer of zeste 1 polycomb repressive complex 2 subunit): part of, IEA; IBA
- EZH2 (enhancer of zeste 2 polycomb repressive complex 2 subunit): part of, IBA; IEA
- LOC697938 (histone-binding protein RBBP4): part of, IBA
- PHF19 (PHD finger protein 19): part of, IEA | colocalizes with, IEA
- RBBP4 (RB binding protein 4, chromatin remodeling factor): part of, IBA
- SUZ12 (SUZ12 polycomb repressive complex 2 subunit): part of, IBA; IEA

Genes annotated directly: part of, IEA (4):
HDAC2, JARID2, PHF1, RBBP7

Genes annotated directly: colocalizes with, IEA (4):
- DNMT3L (DNA methyltransferase 3 like)
- SIRT1 (sirtuin 1)
- TRIM37 (tripartite motif containing 37)
- EPOP (elongin BC and polycomb repressive complex 2 associated protein)

Identifier: GO:0035098
Synonyms: Extra Sex Combs/Enhancer of Zeste complex; polycomb repressive complex 2; PRC2 complex
Parent terms: is a PcG protein complex; is a histone methyltransferase complex
